ZNF384 (zinc finger protein 384)
Homo sapiens, TransmiR v3, ChIP-seq

Level 1: binding at a predicted promoter (348):
hsa-let-7a-3, hsa-let-7b, hsa-let-7c, hsa-mir-10392, hsa-mir-10393, hsa-mir-10394, hsa-mir-10395, hsa-mir-10396a, hsa-mir-10397, hsa-mir-10398, hsa-mir-103a-2, hsa-mir-10401, hsa-mir-10525, hsa-mir-10a, hsa-mir-1179, hsa-mir-1180, hsa-mir-1184-1, hsa-mir-1204, hsa-mir-1205, hsa-mir-1206, hsa-mir-1207, hsa-mir-12114, hsa-mir-12119, hsa-mir-12122, hsa-mir-12127,
hsa-mir-12128, hsa-mir-12130, hsa-mir-12133, hsa-mir-12135, hsa-mir-12136, hsa-mir-1225, hsa-mir-1234, hsa-mir-124-3, hsa-mir-1244-1, hsa-mir-1255a, hsa-mir-125b-2, hsa-mir-126, hsa-mir-1260b, hsa-mir-1268b, hsa-mir-1271, hsa-mir-1282, hsa-mir-1285-2, hsa-mir-129-2, hsa-mir-1302-10, hsa-mir-1302-3, hsa-mir-141, hsa-mir-1469, hsa-mir-146a, hsa-mir-151a, hsa-mir-1537,
hsa-mir-1538, hsa-mir-154, hsa-mir-15a, hsa-mir-16-1, hsa-mir-181c, hsa-mir-181d, hsa-mir-1843, hsa-mir-190a, hsa-mir-191, hsa-mir-1913, hsa-mir-196a-1, hsa-mir-196b, hsa-mir-197, hsa-mir-1972-1, hsa-mir-1972-2, hsa-mir-1976, hsa-mir-199b, hsa-mir-200c, hsa-mir-219a-1, hsa-mir-22, hsa-mir-223, hsa-mir-2355, hsa-mir-23a, hsa-mir-23b, hsa-mir-24-1,
hsa-mir-24-2, hsa-mir-2467, hsa-mir-26b, hsa-mir-27a, hsa-mir-27b, hsa-mir-29b-2, hsa-mir-29c, hsa-mir-30b, hsa-mir-30d, hsa-mir-3124, hsa-mir-3135a, hsa-mir-3140, hsa-mir-3142, hsa-mir-3143, hsa-mir-3145, hsa-mir-3146, hsa-mir-3153, hsa-mir-3154, hsa-mir-3159, hsa-mir-3180-1, hsa-mir-3180-3, hsa-mir-3180-5, hsa-mir-3183, hsa-mir-3188, hsa-mir-3198-1,
hsa-mir-3199-1, hsa-mir-3202-1, hsa-mir-3202-2, hsa-mir-320c-1, hsa-mir-335, hsa-mir-339, hsa-mir-33a, hsa-mir-342, hsa-mir-34a, hsa-mir-3605, hsa-mir-3610, hsa-mir-3613, hsa-mir-3619, hsa-mir-3648-1, hsa-mir-3648-2, hsa-mir-3652, hsa-mir-3658, hsa-mir-3660, hsa-mir-3661, hsa-mir-3664, hsa-mir-3667, hsa-mir-3675, hsa-mir-3678, hsa-mir-3680-2, hsa-mir-3681,
hsa-mir-3686, hsa-mir-3688-2, hsa-mir-3714, hsa-mir-371a, hsa-mir-372, hsa-mir-373, hsa-mir-377, hsa-mir-378i, hsa-mir-3908, hsa-mir-3913-1, hsa-mir-3913-2, hsa-mir-3917, hsa-mir-3919, hsa-mir-3921, hsa-mir-3926-1, hsa-mir-3927, hsa-mir-3928, hsa-mir-3941, hsa-mir-3943, hsa-mir-3975, hsa-mir-425, hsa-mir-4256, hsa-mir-4263, hsa-mir-4280, hsa-mir-4285,
hsa-mir-4296, hsa-mir-4304, hsa-mir-4308, hsa-mir-4317, hsa-mir-4322, hsa-mir-4324, hsa-mir-4425, hsa-mir-4430, hsa-mir-4437, hsa-mir-4439, hsa-mir-4440, hsa-mir-4441, hsa-mir-4442, hsa-mir-4443, hsa-mir-4450, hsa-mir-4451, hsa-mir-4457, hsa-mir-4464, hsa-mir-4466, hsa-mir-4480, hsa-mir-449a, hsa-mir-449b, hsa-mir-449c, hsa-mir-4500, hsa-mir-4507,
hsa-mir-4508, hsa-mir-4511, hsa-mir-4514, hsa-mir-4516, hsa-mir-4518, hsa-mir-4520-2, hsa-mir-4521, hsa-mir-4526, hsa-mir-4536-1, hsa-mir-4536-2, hsa-mir-4537, hsa-mir-4538, hsa-mir-4539, hsa-mir-4632, hsa-mir-4638, hsa-mir-4645, hsa-mir-4649, hsa-mir-4654, hsa-mir-4660, hsa-mir-4665, hsa-mir-4666a, hsa-mir-4668, hsa-mir-4672, hsa-mir-4673, hsa-mir-4674,
hsa-mir-4676, hsa-mir-4678, hsa-mir-4690, hsa-mir-4701, hsa-mir-4703, hsa-mir-4710, hsa-mir-4712, hsa-mir-4716, hsa-mir-4722, hsa-mir-4726, hsa-mir-4728, hsa-mir-4729, hsa-mir-4736, hsa-mir-4737, hsa-mir-4746, hsa-mir-4747, hsa-mir-4753, hsa-mir-4754, hsa-mir-4756, hsa-mir-4757, hsa-mir-4761, hsa-mir-4763, hsa-mir-4767, hsa-mir-4774, hsa-mir-4784,
hsa-mir-4800, hsa-mir-496, hsa-mir-5004, hsa-mir-5006, hsa-mir-5010, hsa-mir-5087, hsa-mir-5092, hsa-mir-5093, hsa-mir-5188, hsa-mir-5190, hsa-mir-548aa-2, hsa-mir-548ah, hsa-mir-548ak, hsa-mir-548ar, hsa-mir-548at, hsa-mir-548bb, hsa-mir-548e, hsa-mir-548f-3, hsa-mir-548n, hsa-mir-548s, hsa-mir-548v, hsa-mir-548z, hsa-mir-550a-1, hsa-mir-551b, hsa-mir-556,
hsa-mir-558, hsa-mir-5584, hsa-mir-561, hsa-mir-563, hsa-mir-564, hsa-mir-5680, hsa-mir-5689, hsa-mir-5690, hsa-mir-5692c-2, hsa-mir-5693, hsa-mir-5703, hsa-mir-5787, hsa-mir-582, hsa-mir-590, hsa-mir-604, hsa-mir-6073, hsa-mir-6077, hsa-mir-6080, hsa-mir-6081, hsa-mir-6084, hsa-mir-6090, hsa-mir-6129, hsa-mir-615, hsa-mir-619, hsa-mir-620,
hsa-mir-621, hsa-mir-625, hsa-mir-629, hsa-mir-639, hsa-mir-640, hsa-mir-6507, hsa-mir-651, hsa-mir-6511a-1, hsa-mir-6511b-1, hsa-mir-6513, hsa-mir-6514, hsa-mir-6515, hsa-mir-6529, hsa-mir-661, hsa-mir-670, hsa-mir-6724-1, hsa-mir-6724-2, hsa-mir-6724-3, hsa-mir-6726, hsa-mir-6731, hsa-mir-6740, hsa-mir-6757, hsa-mir-6761, hsa-mir-6764, hsa-mir-6770-1,
hsa-mir-6770-3, hsa-mir-6772, hsa-mir-6773, hsa-mir-6779, hsa-mir-6782, hsa-mir-6784, hsa-mir-6792, hsa-mir-6796, hsa-mir-6799, hsa-mir-6810, hsa-mir-6815, hsa-mir-6819, hsa-mir-6829, hsa-mir-6833, hsa-mir-6838, hsa-mir-6849, hsa-mir-6853, hsa-mir-6860, hsa-mir-6872, hsa-mir-6880, hsa-mir-6883, hsa-mir-6886, hsa-mir-7-2, hsa-mir-7107, hsa-mir-7108,
hsa-mir-7112, hsa-mir-7157, hsa-mir-759, hsa-mir-760, hsa-mir-765, hsa-mir-7844, hsa-mir-7845, hsa-mir-7846, hsa-mir-8066, hsa-mir-8075, hsa-mir-8076, hsa-mir-9-2, hsa-mir-938, hsa-mir-939, hsa-mir-941-1, hsa-mir-941-2, hsa-mir-941-3, hsa-mir-941-4, hsa-mir-941-5, hsa-mir-9718, hsa-mir-9898, hsa-mir-9903, hsa-mir-99a

Level 2: binding at a promoter supported by high-throughput data (487):
hsa-mir-29a, hsa-mir-378j, hsa-mir-4762, hsa-mir-6786, hsa-mir-579, hsa-mir-4435-2, hsa-mir-3615, hsa-mir-6806, hsa-mir-6737, hsa-mir-6766, hsa-mir-4448, hsa-mir-6762, hsa-mir-3150a, hsa-mir-1909, hsa-mir-6791, hsa-mir-6736, hsa-mir-581, hsa-mir-638, hsa-mir-7109, hsa-mir-762, hsa-mir-6824, hsa-mir-6889, hsa-mir-6865, hsa-mir-185, hsa-mir-4435-1,
hsa-mir-6812, hsa-mir-4644, hsa-mir-4658, hsa-mir-4479, hsa-mir-3128, hsa-mir-6735, hsa-mir-4781, hsa-mir-193a, hsa-mir-6780a, hsa-mir-4786, hsa-mir-4765, hsa-mir-5193, hsa-mir-5091, hsa-mir-6873, hsa-mir-7850, hsa-mir-3655, hsa-mir-8077, hsa-mir-25, hsa-mir-6805, hsa-mir-644a, hsa-mir-3922, hsa-mir-613, hsa-mir-186, hsa-mir-1304, hsa-mir-6132,
hsa-mir-3618, hsa-mir-4771-2, hsa-mir-555, hsa-mir-6781, hsa-mir-4329, hsa-mir-5192, hsa-mir-6864, hsa-mir-6852, hsa-mir-4725, hsa-mir-6721, hsa-mir-575, hsa-mir-19a, hsa-mir-4641, hsa-mir-4751, hsa-mir-562, hsa-mir-6767, hsa-mir-7106, hsa-mir-6856, hsa-mir-4459, hsa-mir-4469, hsa-mir-5088, hsa-mir-1270, hsa-mir-7161, hsa-mir-7-1, hsa-mir-1255b-2,
hsa-mir-6840, hsa-mir-6817, hsa-mir-6739, hsa-mir-6727, hsa-mir-7705, hsa-mir-5581, hsa-mir-4681, hsa-mir-5687, hsa-mir-4721, hsa-mir-1292, hsa-mir-4315-2, hsa-mir-1276, hsa-mir-611, hsa-mir-1293, hsa-mir-6804, hsa-mir-1290, hsa-mir-591, hsa-mir-6868, hsa-mir-181a-2, hsa-mir-3173, hsa-mir-3163, hsa-mir-608, hsa-mir-4258, hsa-mir-4498, hsa-mir-4766,
hsa-mir-6857, hsa-mir-6866, hsa-mir-28, hsa-mir-3940, hsa-mir-6752, hsa-mir-6785, hsa-mir-4504, hsa-mir-4730, hsa-mir-6512, hsa-mir-1227, hsa-mir-3909, hsa-mir-6892, hsa-mir-630, hsa-mir-1229, hsa-mir-181b-2, hsa-mir-3192, hsa-mir-6839, hsa-mir-6508, hsa-mir-624, hsa-mir-6751, hsa-mir-550a-2, hsa-mir-583, hsa-mir-4646, hsa-mir-3138, hsa-mir-26a-2,
hsa-mir-1183, hsa-mir-6875, hsa-mir-6850, hsa-mir-628, hsa-mir-6125, hsa-mir-15b, hsa-mir-4657, hsa-mir-4663, hsa-mir-1307, hsa-mir-3199-2, hsa-mir-107, hsa-mir-101-2, hsa-mir-320b-2, hsa-mir-5585, hsa-mir-6878, hsa-mir-5089, hsa-mir-6070, hsa-mir-4727, hsa-mir-5001, hsa-mir-6879, hsa-mir-98, hsa-mir-6778, hsa-mir-6732, hsa-mir-6802, hsa-mir-148b,
hsa-mir-2278, hsa-mir-8055, hsa-mir-378a, hsa-mir-6874, hsa-mir-6818, hsa-mir-6783, hsa-mir-6854, hsa-mir-324, hsa-mir-6823, hsa-mir-6769b, hsa-mir-6793, hsa-mir-1281, hsa-mir-7974, hsa-mir-4326, hsa-mir-6124, hsa-mir-1178, hsa-mir-1343, hsa-mir-4420, hsa-mir-4743, hsa-mir-3162, hsa-mir-4659a, hsa-mir-3181, hsa-mir-3175, hsa-mir-4709, hsa-mir-4755,
hsa-mir-4655, hsa-mir-345, hsa-mir-3942, hsa-mir-4499, hsa-mir-6790, hsa-mir-2116, hsa-mir-2110, hsa-mir-4777, hsa-mir-7113, hsa-mir-1306, hsa-mir-6509, hsa-mir-4485, hsa-mir-922, hsa-mir-1228, hsa-mir-4741, hsa-mir-4700, hsa-mir-4738, hsa-mir-330, hsa-mir-6861, hsa-mir-4749, hsa-mir-4453, hsa-mir-6890, hsa-mir-138-2, hsa-mir-4295, hsa-mir-3944,
hsa-mir-6894, hsa-mir-3691, hsa-mir-548d-1, hsa-mir-20a, hsa-mir-5000, hsa-mir-3158-1, hsa-mir-4706, hsa-mir-658, hsa-mir-301a, hsa-mir-1296, hsa-mir-3176, hsa-mir-637, hsa-mir-6777, hsa-mir-4750, hsa-mir-3136, hsa-mir-3677, hsa-mir-6800, hsa-mir-647, hsa-mir-130b, hsa-mir-7851, hsa-mir-19b-1, hsa-mir-3657, hsa-mir-6789, hsa-mir-1322, hsa-mir-3607,
hsa-mir-7114, hsa-mir-3122, hsa-mir-548o-2, hsa-mir-1273d, hsa-mir-4642, hsa-mir-3174, hsa-mir-4476, hsa-mir-6079, hsa-mir-1181, hsa-mir-6801, hsa-mir-93, hsa-mir-4723, hsa-mir-5094, hsa-mir-3165, hsa-mir-548aw, hsa-mir-635, hsa-mir-4687, hsa-mir-1303, hsa-mir-7703, hsa-mir-3609, hsa-mir-2277, hsa-mir-6871, hsa-mir-1254-1, hsa-mir-3620, hsa-mir-6807,
hsa-mir-3198-2, hsa-mir-548b, hsa-mir-632, hsa-mir-2276, hsa-mir-340, hsa-mir-6743, hsa-mir-1248, hsa-mir-6797, hsa-mir-3133, hsa-mir-4691, hsa-mir-33b, hsa-mir-589, hsa-mir-3916, hsa-mir-6891, hsa-mir-586, hsa-mir-616, hsa-mir-4444-1, hsa-mir-6506, hsa-mir-3662, hsa-mir-641, hsa-mir-6837, hsa-mir-7847, hsa-mir-6826, hsa-mir-320a, hsa-mir-4522,
hsa-mir-5697, hsa-mir-6759, hsa-mir-6842, hsa-mir-6133, hsa-mir-2909, hsa-let-7f-2, hsa-mir-744, hsa-mir-7856, hsa-mir-30e, hsa-mir-4647, hsa-mir-4635, hsa-mir-3177, hsa-let-7g, hsa-mir-4744, hsa-mir-4292, hsa-mir-6825, hsa-mir-548u, hsa-mir-1266, hsa-mir-146b, hsa-mir-6835, hsa-mir-6730, hsa-mir-3134, hsa-mir-1238, hsa-mir-6748, hsa-mir-6780b,
hsa-mir-3160-1, hsa-mir-3684, hsa-mir-3193, hsa-mir-580, hsa-mir-6844, hsa-mir-1200, hsa-mir-365b, hsa-mir-3936, hsa-mir-4534, hsa-mir-4680, hsa-mir-3978, hsa-mir-1252, hsa-mir-6728, hsa-mir-30c-1, hsa-mir-627, hsa-mir-128-1, hsa-mir-18a, hsa-mir-301b, hsa-mir-576, hsa-mir-6776, hsa-mir-4540, hsa-mir-6877, hsa-mir-6719, hsa-mir-4745, hsa-mir-4633,
hsa-mir-1825, hsa-mir-4434, hsa-mir-6755, hsa-mir-636, hsa-mir-6722, hsa-mir-3656, hsa-mir-4653, hsa-mir-4523, hsa-mir-5009, hsa-mir-454, hsa-mir-6816, hsa-mir-5090, hsa-mir-6885, hsa-mir-155, hsa-mir-6501, hsa-mir-5047, hsa-mir-4677, hsa-mir-648, hsa-mir-548k, hsa-mir-6851, hsa-mir-4515, hsa-mir-4999, hsa-mir-378d-2, hsa-mir-1285-1, hsa-mir-6734,
hsa-mir-4707, hsa-mir-4695, hsa-mir-106b, hsa-let-7i, hsa-mir-4525, hsa-mir-3651, hsa-mir-210, hsa-mir-6808, hsa-mir-6820, hsa-mir-4449, hsa-mir-3680-1, hsa-mir-652, hsa-mir-484, hsa-mir-21, hsa-mir-6834, hsa-mir-3935, hsa-mir-140, hsa-mir-4517, hsa-mir-4651, hsa-mir-3178, hsa-mir-548t, hsa-mir-5187, hsa-mir-4482, hsa-mir-4529, hsa-mir-3164,
hsa-mir-4748, hsa-mir-6882, hsa-mir-574, hsa-mir-1288, hsa-mir-3671, hsa-mir-5194, hsa-mir-3653, hsa-mir-3157, hsa-mir-3614, hsa-mir-6821, hsa-mir-942, hsa-mir-7110, hsa-mir-597, hsa-mir-1291, hsa-mir-6768, hsa-mir-6895, hsa-mir-7111, hsa-mir-4733, hsa-mir-6884, hsa-mir-4467, hsa-mir-8072, hsa-mir-101-1, hsa-mir-7976, hsa-mir-6832, hsa-mir-943,
hsa-mir-1914, hsa-mir-623, hsa-mir-593, hsa-mir-877, hsa-mir-6798, hsa-mir-3155a, hsa-mir-3912, hsa-mir-671, hsa-mir-491, hsa-mir-95, hsa-mir-17, hsa-mir-6803, hsa-mir-5582, hsa-mir-4685, hsa-mir-3184, hsa-mir-1294, hsa-mir-588, hsa-mir-5189, hsa-mir-933, hsa-mir-4489, hsa-mir-761, hsa-mir-103a-1, hsa-mir-553, hsa-mir-499a, hsa-mir-1278,
hsa-mir-4300, hsa-mir-1256, hsa-mir-29b-1, hsa-mir-3654, hsa-mir-5587, hsa-mir-6741, hsa-mir-6738, hsa-mir-1236, hsa-mir-4422, hsa-mir-361, hsa-mir-3139, hsa-mir-6750, hsa-mir-8064, hsa-mir-1273c, hsa-mir-3692, hsa-mir-3130-2, hsa-mir-6769a, hsa-mir-6075, hsa-mir-4720, hsa-mir-6516, hsa-mir-7706, hsa-mir-6742, hsa-mir-6754, hsa-mir-548al, hsa-mir-1226,
hsa-mir-6733, hsa-mir-6505, hsa-mir-4306, hsa-mir-3115, hsa-mir-6893, hsa-mir-3121, hsa-mir-92a-1, hsa-mir-1289-1, hsa-mir-4804, hsa-mir-6822, hsa-mir-16-2, hsa-mir-1539, hsa-mir-4797, hsa-mir-4742, hsa-mir-4512, hsa-mir-4315-1, hsa-mir-6749, hsa-mir-940, hsa-mir-3611, hsa-mir-4775, hsa-mir-4779, hsa-mir-548l, hsa-mir-5706, hsa-mir-659, hsa-mir-4795,
hsa-mir-423, hsa-mir-6729, hsa-mir-4782, hsa-mir-6758, hsa-mir-3064, hsa-mir-6747, hsa-mir-548ac, hsa-mir-3137, hsa-mir-4446, hsa-mir-6847, hsa-mir-544b, hsa-mir-643
